Organism: Candida albicans SC5314
Source: Gene Ontology annotations
Aspect: molecular function
Evidence codes: IBA biological aspect of ancestor

Genes annotated directly (1):
- VAS1: enables, IBA

GO term: valine-tRNA ligase activity
Catalysis of the reaction: L-valine + ATP + tRNA(Val) = L-valyl-tRNA(Val) + AMP + diphosphate + 2 H+.
Identifier: GO:0004832
Synonyms: valyl-tRNA synthetase activity
Parent terms: is a aminoacyl-tRNA ligase activity
